neoplastic brain
Xenopus tropicalis, Xenbase phenotype annotations

The presence of abnormally proliferating masses of cells in brain.

Identifier: XPO:0141633
Synonyms: tumorous brain

Genes whose perturbation gives this phenotype (2):
- rb1 (retinoblastoma 1): CRISPR PMID:27739525
- rbl1 (retinoblastoma-like 1): CRISPR PMID:27739525
